purine nucleotide biosynthetic process
Saccharomyces cerevisiae S288C, Gene Ontology annotations

The chemical reactions and pathways resulting in the formation of a purine nucleotide, a compound consisting of nucleoside (a purine base linked to a deoxyribose or ribose sugar) esterified with a phosphate group at either the 3' or 5'-hydroxyl group of the sugar.

Identifier: GO:0006164
Synonyms: purine nucleotide anabolism; purine nucleotide biosynthesis; purine nucleotide formation; purine nucleotide synthesis
Parent terms: is a purine nucleotide metabolic process; is a nucleotide biosynthetic process; is a purine-containing compound biosynthetic process
Child terms with annotated genes: NADP+ biosynthetic process (3); purine ribonucleotide biosynthetic process (49); NAD+ biosynthetic process (17); purine nucleotide salvage (16)
Aspect: biological process
Evidence codes: IBA biological aspect of ancestor; IDA direct assay; IEA electronic annotation; IMP mutant phenotype; RCA reviewed computational analysis

Genes annotated directly (11):
- ADE1 (phosphoribosylaminoimidazolesuccinocarboxamide synthase): involved in, IDA PMID:1756975; IMP PMID:5767024; IMP PMID:5767025; IEA; 1 more
- ADE12 (adenylosuccinate synthase): involved in, IMP PMID:5807803; IEA; RCA
- ADE13 (adenylosuccinase ADE13): involved in, IMP PMID:5807803; RCA
- ADE16 (bifunctional phosphoribosylaminoimidazolecarboxamide formyltransferase/IMP cyclohydrolase ADE16): involved in, IDA PMID:10877846; IMP PMID:10877846; IEA; RCA
- ADE17 (bifunctional phosphoribosylaminoimidazolecarboxamide formyltransferase/IMP cyclohydrolase ADE17): involved in, IDA PMID:10877846; IMP PMID:10877846; IEA; RCA
- ADE4 (amidophosphoribosyltransferase): involved in, IBA; RCA
- ADE57 (bifunctional aminoimidazole ribotide synthase/glycinamide ribotide synthase): involved in, IBA; RCA
- ADE6 (phosphoribosylformylglycinamidine synthase): involved in, IMP PMID:1743513; IBA; IEA; RCA
- ADE8 (phosphoribosylglycinamide formyltransferase): involved in, IMP PMID:4581491; RCA
- IMD1 (Nonfunctional protein with homology to IMP dehydrogenase; blocked reading frame, located close to the telomere; not expressed at detectable levels; YAR073W and YAR075W comprise a continuous reading frame in most strains of S. cerevisiae; YAR073W/YAR075W together have a paralog, IMD2, that arose from a segmental duplication): involved in, IEA
- YAR075W: involved in, IEA

Genes annotated directly: involved in, IBA (5):
PRS1, PRS2, PRS3, PRS4, PRS5

Genes annotated directly: involved in, RCA (5):
- ADE2 (phosphoribosylaminoimidazole carboxylase ADE2)
- ADK1 (adenylate kinase ADK1)
- ADK2 (adenylate kinase ADK2)
- GUK1 (guanylate kinase)
- YNK1 (nucleoside diphosphate kinase)

Genes annotated directly: involved in, IEA; RCA (4):
- GUA1 (GMP synthase (glutamine-hydrolyzing))
- IMD2 (IMP dehydrogenase IMD2)
- IMD3 (IMP dehydrogenase IMD3)
- IMD4 (IMP dehydrogenase IMD4)

Complexes and other annotated entities (2):
- Ribonucleoside-diphosphate reductase variant 1: involved in, RCA
- Ribonucleoside-diphosphate reductase variant 2: involved in, RCA

Further genes annotated to more specific terms (51):
- ATP19 (F1F0 ATP synthase subunit k)
- NRK1 (ribosylnicotinamide kinase)
- PNC1 (nicotinamidase)
- CYR1 (adenylate cyclase)
- TIM11 (F1F0 ATP synthase subunit e)
- ATP20 (F1F0 ATP synthase subunit g)
- ATP18 (F1F0 ATP synthase subunit i)
- MCO10 (Mco10p)
- BNA3 (kynurenine--oxoglutarate transaminase)
- HPT1 (hypoxanthine phosphoribosyltransferase)
- ATP1 (F1F0 ATP synthase subunit alpha)
- ATP2 (F1F0 ATP synthase subunit beta)
- SNZ2 (pyridoxine biosynthesis protein SNZ2)
- ATP8 (F1F0 ATP synthase subunit 8)
- BNA1 (3-hydroxyanthranilate 3,4-dioxygenase)
- BNA6 (nicotinate-nucleotide diphosphorylase (carboxylating))
- RNR2 (ribonucleotide-diphosphate reductase subunit RNR2)
- APT2 (adenine phosphoribosyltransferase APT2)
- OLI1 (F0 ATP synthase subunit c)
- ATP17 (F1F0 ATP synthase subunit f)
- ATP4 (F1F0 ATP synthase subunit 4)
- ATP15 (F1F0 ATP synthase subunit epsilon)
- UTR1 (NADH/NAD(+) kinase)
- ATP5 (F1F0 ATP synthase subunit 5)
- APT1 (adenine phosphoribosyltransferase APT1)
- BNA2 (dioxygenase BNA2)
- RNR1 (ribonucleotide-diphosphate reductase subunit RNR1)
- BNA5 (kynureninase)
- ATP14 (F1F0 ATP synthase subunit h)
- ATP6 (F1F0 ATP synthase subunit a)
- URH1 (trifunctional uridine nucleosidase/nicotinamide riboside hydrolase/nicotinic acid riboside hydrolase)
- POS5 (NADH kinase)
- BNA4 (kynurenine 3-monooxygenase)
- RNR4 (ribonucleotide-diphosphate reductase subunit RNR4)
- SIR2 (NAD-dependent histone deacetylase SIR2)
- NMA2 (nicotinamide-nucleotide adenylyltransferase NMA2)
- YEF1 (NADH/NAD(+) kinase)
- RNR3 (ribonucleotide-diphosphate reductase subunit RNR3)
- NCA3 (SUN family protein NCA3)
- ATP16 (F1F0 ATP synthase subunit delta)
- XPT1 (xanthine phosphoribosyltransferase)
- ATP7 (F1F0 ATP synthase subunit d)
- BNA7 (arylformamidase)
- AMD1 (AMP deaminase)
- ADO1 (adenosine kinase)
- NPT1 (nicotinate phosphoribosyltransferase)
- NMA1 (nicotinamide-nucleotide adenylyltransferase NMA1)
- POF1 (nicotinamide-nucleotide adenylyltransferase)
- ATP3 (F1F0 ATP synthase subunit gamma)
- PNP1 (purine-nucleoside phosphorylase)
- QNS1 (glutamine-dependent NAD(+) synthetase)
